Organism: Homo sapiens
Source: Harmonizome dataset DISEASES Text-mining Gene-Disease Association Evidence Scores
Set type: disease
Association: gene-disease associations from automated text-mining of biomedical literature
Measurement: association by text-mining

Genes (24):
TNKS, GSTO1, IRX2-DT, TBK1, LPA, CRP, APOH, RETN, ANOS1, APOB, DCX, APOE, SERPINE1, APOA2, MTHFR, ALPG, ALPP, ALPL, PON1, ADCY2, APOA1, F7, PLA2G1B, CP

Gene set: cerebral atherosclerosis
